microRNA set: glycine import across plasma membrane (GO:1903804)
Species: Mus musculus
Database: miEAA, GO Annotations indirect mature

microRNAs (17):
- mmu-miR-10a-5p
- mmu-miR-10b-5p
- mmu-miR-1195
- mmu-miR-1843a-3p
- mmu-miR-3082-5p
- mmu-miR-3089-5p
- mmu-miR-339-5p
- mmu-miR-344-3p
- mmu-miR-344c-3p
- mmu-miR-431-5p
- mmu-miR-665-3p
- mmu-miR-669e-5p
- mmu-miR-694
- mmu-miR-706
- mmu-miR-759
- mmu-miR-7b-5p
- mmu-miR-804
